# resistance to chemicals: increased (manganese(II) chloride)

Organism: Saccharomyces cerevisiae S288C
Source: Saccharomyces Genome Database phenotype annotations

Genes whose perturbation gives this phenotype (3):
- SIW14 (putative tyrosine protein phosphatase SIW14): null, classical genetics, increased resistance at both low and high density PMID:15020461
- PRS3 (ribose phosphate diphosphokinase subunit PRS3): null, classical genetics, increased resistance at both low and high density PMID:15020461
- VCX1 (Vcx1p): gain of function, classical genetics PMID:10219995

Parent terms: is a resistance to chemicals: increased
